Organism: Schizosaccharomyces pombe
Source: PomBase single-locus phenotype annotations

Genes whose perturbation gives this phenotype (29):
- ain1 (alpha-actinin): ain1-ABS3-2A (amino_acid_mutation, Not assayed or wild type, cell growth assay) PMID:28338873
- cdr2 (serine/threonine protein kinase Cdr2): cdr2-T166A (amino_acid_mutation, Not assayed or wild type, cell growth assay) PMID:28515144; cdr2delta (deletion, cell growth assay) PMID:28515144
- cgs1 (cAMP-dependent protein kinase regulatory subunit Cgs1): cgs1delta (deletion, cell growth assay) PMID:36112198; cgs1delta (deletion, cell growth assay) PMID:38598031; cgs1delta (deletion, cell growth assay) PMID:30973898
- csx1 (RNA-binding protein Csx1): csx1::ura4+ (disruption, Not assayed or wild type, cell growth assay) PMID:14633985
- fft1 (histone chaperone/ATP-dependent chromatin remodeller Fft1): fft1delta (deletion, cell growth assay) PMID:28218250
- fft2 (protein Fft2): fft2delta (deletion, cell growth assay) PMID:28218250
- gad8 (serine/threonine protein kinase (AGC family) Gad8): gad8-K263C (amino_acid_mutation, Not assayed or wild type, cell growth assay) PMID:33137119; gad8-K263C,S527A,S546A (amino_acid_mutation, Not assayed or wild type, cell growth assay) PMID:33137119
- gga21 (adaptin family protein): gga21delta (deletion, cell growth assay) PMID:31341193
- kha1 (potassium ion/proton antiporter Kha1): kha1delta (deletion, cell growth assay) PMID:34349749
- mug14 (adducin, involved in actin cytoskeleton organization): mug14delta (deletion, cell growth assay) PMID:34086083
- myp2 (Myo3-like myosin II heavy chain myp2): myp2-(1-1621) (partial_amino_acid_deletion, Not assayed or wild type, cell growth assay) PMID:30928696; myp2-(1-1922) (partial_amino_acid_deletion, Not assayed or wild type, cell growth assay) PMID:30928696
- nhe1 (plasma membrane/prospore membrane sodium ion/proton antiporter Nhe1/Sod2): nhe1delta (deletion, cell growth assay) PMID:9428701
- osr2 (potassium channel subunit): osr2delta (deletion, cell growth assay) PMID:34349749
- pkd2 (plasma membrane TRP-like calcium ion channel Pkd2): pkd2+ (wild_type, Knockdown, cell growth assay) PMID:34349749
- plb1 (lysophospholipase 1): plb1-98 (amino_acid_mutation, Not assayed or wild type, cell growth assay) PMID:38424265
- pyp2 (protein tyrosine phosphatase Pyp2): pyp2-LF (partial_amino_acid_deletion, Overexpression, cell growth assay) PMID:23690545
- rnc1 (RNA-binding protein Rnc1): rnc1delta (deletion, cell growth assay) PMID:31911490
- rst2 (DNA-binding transcription factor, glucose starvation sensing, Rst2): rst2delta (deletion, cell growth assay) PMID:36112198; rst2delta (deletion, cell growth assay) PMID:38598031
- sep1 (DNA-binding forkhead transcription factor Sep1): sep1-1 (unknown, Not assayed or wild type, cell growth assay) PMID:8505375
- smp1 (protein Smp1): smp1delta (deletion, microscopy) PMID:30925937
- smp2 (protein smp2): smp2delta (deletion, microscopy) PMID:30925937
- smp4 (protein Smp4): smp4delta (deletion, microscopy) PMID:30925937
- SPOM_SPBC30B4.09 (uncharacterized protein): SPBC30B4.09delta (deletion, microscopy) PMID:30925937
- sty1 (mitogen-activated protein kinase Sty1): sty1delta (deletion, cell growth assay) PMID:10428959; sty1-5CS (amino_acid_mutation, Not assayed or wild type, microscopy) PMID:37572670
- trk1 (plasma membrane potassium ion transmembrane transporter Trk1): trk1delta (deletion, cell growth assay) PMID:34349749
- trk2 (plasma membrane potassium ion transmembrane transporter Trk2): trk2delta (deletion, cell growth assay) PMID:34349749
- trp1322 (TRP-like ion channel protein): trp1322delta (deletion, cell growth assay) PMID:34349749
- trp663 (TRP-like ion channel protein): trp663delta (deletion, cell growth assay) PMID:34349749
- wis1 (mitogen-activated protein kinase kinase Wis1): wis1-C458S (amino_acid_mutation, Not assayed or wild type, cell growth assay) PMID:31932483; wis1-C11S (amino_acid_mutation, Not assayed or wild type, cell growth assay) PMID:31932483; wis1-C537S (amino_acid_mutation, Not assayed or wild type, cell growth assay) PMID:31932483; 3 more

Phenotype: normal growth on potassium chloride
A phenotype in which vegetative cell population growth is normal (i.e. indistinguishable from wild type) in a medium containing potassium chloride.
Identifier: FYPO:0005947
Synonyms: normal cell population growth in presence of potassium chloride; normal cell population growth on KCl; normal cell population growth on potassium chloride; normal vegetative cell population growth on potassium chloride
Parent terms: is a normal vegetative cell population growth
